GO term: negative regulation of serotonin secretion
Species: Bos taurus
Database: Gene Ontology annotations
Description: Any process that stops, prevents, or reduces the frequency, rate or extent of the regulated release of serotonin.
Identifier: GO:0014063
Synonyms: down regulation of serotonin secretion; down-regulation of serotonin secretion; downregulation of serotonin secretion
Parent terms: is a regulation of serotonin secretion; is a negative regulation of monoatomic ion transport; is a negative regulation of secretion by cell
Regulates: negatively regulates serotonin secretion
Aspect: biological process
Evidence codes: IEA electronic annotation

Genes annotated directly (1):
- HTR1B (5-hydroxytryptamine receptor 1B): involved in, IEA
